melanosome organization (GO:0032438)
Homo sapiens, miEAA, GO Annotations indirect mature

microRNAs (572):
hsa-let-7b-5p, hsa-let-7f-2-3p, hsa-miR-1-3p, hsa-miR-100-5p, hsa-miR-101-3p, hsa-miR-105-5p, hsa-miR-106b-5p, hsa-miR-10a-5p, hsa-miR-1179, hsa-miR-1183, hsa-miR-1184, hsa-miR-1185-1-3p, hsa-miR-1185-2-3p, hsa-miR-1193, hsa-miR-1207-3p, hsa-miR-1225-3p, hsa-miR-1226-5p, hsa-miR-1227-3p, hsa-miR-1228-3p, hsa-miR-122b-3p, hsa-miR-1233-3p, hsa-miR-1233-5p, hsa-miR-1236-3p, hsa-miR-1236-5p, hsa-miR-1237-3p,
hsa-miR-124-3p, hsa-miR-1247-3p, hsa-miR-1248, hsa-miR-125a-5p, hsa-miR-125b-5p, hsa-miR-1265, hsa-miR-1268a, hsa-miR-1268b, hsa-miR-1277-5p, hsa-miR-128-3p, hsa-miR-1284, hsa-miR-1285-5p, hsa-miR-1286, hsa-miR-1287-5p, hsa-miR-1292-3p, hsa-miR-1293, hsa-miR-1297, hsa-miR-1299, hsa-miR-1303, hsa-miR-1304-3p, hsa-miR-1305, hsa-miR-130a-3p, hsa-miR-130b-3p, hsa-miR-1343-5p, hsa-miR-141-5p,
hsa-miR-143-5p, hsa-miR-144-3p, hsa-miR-145-5p, hsa-miR-1468-3p, hsa-miR-147a, hsa-miR-148a-3p, hsa-miR-148b-3p, hsa-miR-149-5p, hsa-miR-152-3p, hsa-miR-155-5p, hsa-miR-16-2-3p, hsa-miR-16-5p, hsa-miR-17-5p, hsa-miR-181a-5p, hsa-miR-181b-5p, hsa-miR-181c-3p, hsa-miR-181c-5p, hsa-miR-181d-5p, hsa-miR-1825, hsa-miR-1827, hsa-miR-185-5p, hsa-miR-186-5p, hsa-miR-18a-3p, hsa-miR-1908-5p, hsa-miR-190a-3p,
hsa-miR-1910-3p, hsa-miR-192-3p, hsa-miR-192-5p, hsa-miR-193a-3p, hsa-miR-193b-3p, hsa-miR-193b-5p, hsa-miR-194-3p, hsa-miR-195-3p, hsa-miR-196a-5p, hsa-miR-197-3p, hsa-miR-1972, hsa-miR-1976, hsa-miR-198, hsa-miR-199a-3p, hsa-miR-199a-5p, hsa-miR-199b-3p, hsa-miR-19a-3p, hsa-miR-19a-5p, hsa-miR-19b-1-5p, hsa-miR-19b-2-5p, hsa-miR-19b-3p, hsa-miR-200b-3p, hsa-miR-200c-3p, hsa-miR-203a-3p, hsa-miR-203b-3p,
hsa-miR-204-5p, hsa-miR-2052, hsa-miR-2054, hsa-miR-20a-5p, hsa-miR-20b-5p, hsa-miR-21-3p, hsa-miR-211-3p, hsa-miR-211-5p, hsa-miR-2115-5p, hsa-miR-2116-3p, hsa-miR-2116-5p, hsa-miR-214-3p, hsa-miR-214-5p, hsa-miR-215-5p, hsa-miR-216a-3p, hsa-miR-218-5p, hsa-miR-219a-2-3p, hsa-miR-22-5p, hsa-miR-221-3p, hsa-miR-222-5p, hsa-miR-2277-3p, hsa-miR-2392, hsa-miR-23b-3p, hsa-miR-25-5p, hsa-miR-2681-3p,
hsa-miR-2681-5p, hsa-miR-2682-3p, hsa-miR-2682-5p, hsa-miR-26a-5p, hsa-miR-26b-5p, hsa-miR-27a-3p, hsa-miR-27b-3p, hsa-miR-296-3p, hsa-miR-299-3p, hsa-miR-301a-3p, hsa-miR-301b-3p, hsa-miR-302a-3p, hsa-miR-302b-3p, hsa-miR-302b-5p, hsa-miR-302c-3p, hsa-miR-302c-5p, hsa-miR-302d-3p, hsa-miR-302d-5p, hsa-miR-302e, hsa-miR-302f, hsa-miR-3064-3p, hsa-miR-3064-5p, hsa-miR-30a-5p, hsa-miR-30b-5p, hsa-miR-30c-5p,
hsa-miR-31-3p, hsa-miR-3120-3p, hsa-miR-3123, hsa-miR-3125, hsa-miR-3127-3p, hsa-miR-3129-5p, hsa-miR-3133, hsa-miR-3135b, hsa-miR-3138, hsa-miR-3149, hsa-miR-3153, hsa-miR-3157-3p, hsa-miR-3161, hsa-miR-3163, hsa-miR-3165, hsa-miR-3176, hsa-miR-3177-5p, hsa-miR-3182, hsa-miR-3183, hsa-miR-3187-3p, hsa-miR-3190-5p, hsa-miR-3192-5p, hsa-miR-3194-5p, hsa-miR-323a-5p, hsa-miR-324-3p,
hsa-miR-328-3p, hsa-miR-329-3p, hsa-miR-330-3p, hsa-miR-335-3p, hsa-miR-335-5p, hsa-miR-339-5p, hsa-miR-342-3p, hsa-miR-345-3p, hsa-miR-34b-5p, hsa-miR-3605-5p, hsa-miR-3612, hsa-miR-3613-3p, hsa-miR-3616-3p, hsa-miR-3616-5p, hsa-miR-362-3p, hsa-miR-3622b-5p, hsa-miR-363-5p, hsa-miR-3650, hsa-miR-3651, hsa-miR-3660, hsa-miR-3663-5p, hsa-miR-3664-5p, hsa-miR-3665, hsa-miR-3666, hsa-miR-3667-3p,
hsa-miR-3672, hsa-miR-3675-5p, hsa-miR-3681-3p, hsa-miR-3686, hsa-miR-3689d, hsa-miR-369-3p, hsa-miR-371a-5p, hsa-miR-371b-5p, hsa-miR-372-3p, hsa-miR-372-5p, hsa-miR-373-3p, hsa-miR-373-5p, hsa-miR-374a-5p, hsa-miR-374b-5p, hsa-miR-375-3p, hsa-miR-376a-3p, hsa-miR-378a-3p, hsa-miR-378a-5p, hsa-miR-379-3p, hsa-miR-382-3p, hsa-miR-3912-5p, hsa-miR-3914, hsa-miR-3916, hsa-miR-3919, hsa-miR-3925-5p,
hsa-miR-3926, hsa-miR-3927-5p, hsa-miR-3929, hsa-miR-3935, hsa-miR-3940-3p, hsa-miR-3941, hsa-miR-3944-5p, hsa-miR-3945, hsa-miR-3976, hsa-miR-3977, hsa-miR-411-3p, hsa-miR-411-5p, hsa-miR-421, hsa-miR-425-5p, hsa-miR-4252, hsa-miR-4257, hsa-miR-4261, hsa-miR-4267, hsa-miR-4272, hsa-miR-4273, hsa-miR-4275, hsa-miR-4279, hsa-miR-4280, hsa-miR-4287, hsa-miR-429,
hsa-miR-4295, hsa-miR-4300, hsa-miR-4303, hsa-miR-4306, hsa-miR-4307, hsa-miR-4310, hsa-miR-4311, hsa-miR-4314, hsa-miR-4319, hsa-miR-4327, hsa-miR-433-5p, hsa-miR-4418, hsa-miR-4422, hsa-miR-4431, hsa-miR-4432, hsa-miR-4433b-5p, hsa-miR-4435, hsa-miR-4436a, hsa-miR-4448, hsa-miR-4465, hsa-miR-4476, hsa-miR-4477b, hsa-miR-4478, hsa-miR-4482-3p, hsa-miR-4483,
hsa-miR-4487, hsa-miR-4491, hsa-miR-4496, hsa-miR-449c-5p, hsa-miR-4520-3p, hsa-miR-4522, hsa-miR-4524a-3p, hsa-miR-4526, hsa-miR-4529-5p, hsa-miR-4531, hsa-miR-4537, hsa-miR-454-3p, hsa-miR-455-3p, hsa-miR-4635, hsa-miR-4644, hsa-miR-4645-5p, hsa-miR-4646-3p, hsa-miR-4648, hsa-miR-4649-3p, hsa-miR-4654, hsa-miR-4657, hsa-miR-4662a-5p, hsa-miR-4668-3p, hsa-miR-4668-5p, hsa-miR-4670-3p,
hsa-miR-4673, hsa-miR-4676-5p, hsa-miR-4677-5p, hsa-miR-4680-5p, hsa-miR-4684-5p, hsa-miR-4685-3p, hsa-miR-4695-5p, hsa-miR-4701-5p, hsa-miR-4709-3p, hsa-miR-4709-5p, hsa-miR-4710, hsa-miR-4716-5p, hsa-miR-4717-5p, hsa-miR-4721, hsa-miR-4722-3p, hsa-miR-4722-5p, hsa-miR-4723-3p, hsa-miR-4730, hsa-miR-4732-3p, hsa-miR-4736, hsa-miR-4742-5p, hsa-miR-4744, hsa-miR-4747-5p, hsa-miR-4753-5p, hsa-miR-4755-3p,
hsa-miR-4756-3p, hsa-miR-4764-5p, hsa-miR-4765, hsa-miR-4768-3p, hsa-miR-4769-5p, hsa-miR-4778-5p, hsa-miR-4781-3p, hsa-miR-4786-5p, hsa-miR-4789-3p, hsa-miR-4789-5p, hsa-miR-4794, hsa-miR-4795-5p, hsa-miR-4796-3p, hsa-miR-483-5p, hsa-miR-484, hsa-miR-485-5p, hsa-miR-486-3p, hsa-miR-498-5p, hsa-miR-499a-5p, hsa-miR-5000-3p, hsa-miR-500a-5p, hsa-miR-5011-5p, hsa-miR-506-3p, hsa-miR-506-5p, hsa-miR-508-3p,
hsa-miR-5088-3p, hsa-miR-509-3-5p, hsa-miR-509-5p, hsa-miR-511-3p, hsa-miR-513a-5p, hsa-miR-516a-3p, hsa-miR-516b-3p, hsa-miR-5186, hsa-miR-5189-3p, hsa-miR-5192, hsa-miR-5196-5p, hsa-miR-519a-3p, hsa-miR-519b-3p, hsa-miR-519c-3p, hsa-miR-519d-3p, hsa-miR-520a-3p, hsa-miR-520a-5p, hsa-miR-520b-3p, hsa-miR-520c-3p, hsa-miR-520d-3p, hsa-miR-520e-3p, hsa-miR-525-5p, hsa-miR-526b-5p, hsa-miR-539-5p, hsa-miR-545-3p,
hsa-miR-545-5p, hsa-miR-548a-5p, hsa-miR-548aa, hsa-miR-548ab, hsa-miR-548ac, hsa-miR-548ad-5p, hsa-miR-548ae-5p, hsa-miR-548aj-5p, hsa-miR-548ak, hsa-miR-548am-5p, hsa-miR-548an, hsa-miR-548ap-3p, hsa-miR-548ap-5p, hsa-miR-548aq-5p, hsa-miR-548ar-5p, hsa-miR-548as-5p, hsa-miR-548au-5p, hsa-miR-548av-5p, hsa-miR-548aw, hsa-miR-548ay-5p, hsa-miR-548az-5p, hsa-miR-548b-5p, hsa-miR-548bb-3p, hsa-miR-548bb-5p, hsa-miR-548c-5p,
hsa-miR-548d-3p, hsa-miR-548d-5p, hsa-miR-548f-5p, hsa-miR-548g-5p, hsa-miR-548h-3p, hsa-miR-548h-5p, hsa-miR-548i, hsa-miR-548j-5p, hsa-miR-548k, hsa-miR-548l, hsa-miR-548m, hsa-miR-548n, hsa-miR-548o-5p, hsa-miR-548p, hsa-miR-548s, hsa-miR-548t-3p, hsa-miR-548t-5p, hsa-miR-548w, hsa-miR-548x-5p, hsa-miR-548y, hsa-miR-548z, hsa-miR-552-3p, hsa-miR-553, hsa-miR-5580-3p, hsa-miR-5584-5p,
hsa-miR-5586-3p, hsa-miR-559, hsa-miR-5591-5p, hsa-miR-561-3p, hsa-miR-562, hsa-miR-5680, hsa-miR-5681a, hsa-miR-5683, hsa-miR-5692b, hsa-miR-5692c, hsa-miR-5697, hsa-miR-570-3p, hsa-miR-573, hsa-miR-575, hsa-miR-576-3p, hsa-miR-582-5p, hsa-miR-583, hsa-miR-588, hsa-miR-595, hsa-miR-599, hsa-miR-603, hsa-miR-605-3p, hsa-miR-6077, hsa-miR-6124, hsa-miR-6131,
hsa-miR-615-3p, hsa-miR-616-5p, hsa-miR-619-5p, hsa-miR-622, hsa-miR-627-3p, hsa-miR-636, hsa-miR-638, hsa-miR-6499-3p, hsa-miR-650, hsa-miR-6504-5p, hsa-miR-6506-5p, hsa-miR-6511a-5p, hsa-miR-6512-5p, hsa-miR-6514-3p, hsa-miR-6515-3p, hsa-miR-6516-3p, hsa-miR-6516-5p, hsa-miR-652-3p, hsa-miR-653-3p, hsa-miR-664a-5p, hsa-miR-665, hsa-miR-670-5p, hsa-miR-6726-5p, hsa-miR-6727-3p, hsa-miR-6733-5p,
hsa-miR-6734-3p, hsa-miR-6739-3p, hsa-miR-6739-5p, hsa-miR-6745, hsa-miR-6746-5p, hsa-miR-6747-3p, hsa-miR-6748-5p, hsa-miR-6755-3p, hsa-miR-6756-3p, hsa-miR-6756-5p, hsa-miR-6766-5p, hsa-miR-6769b-3p, hsa-miR-6771-3p, hsa-miR-6771-5p, hsa-miR-6778-5p, hsa-miR-6780a-3p, hsa-miR-6781-3p, hsa-miR-6781-5p, hsa-miR-6790-3p, hsa-miR-6795-3p, hsa-miR-6798-5p, hsa-miR-6800-3p, hsa-miR-6801-5p, hsa-miR-6807-5p, hsa-miR-6808-5p,
hsa-miR-6809-5p, hsa-miR-6811-3p, hsa-miR-6818-5p, hsa-miR-6819-3p, hsa-miR-6821-3p, hsa-miR-6826-3p, hsa-miR-6832-3p, hsa-miR-6832-5p, hsa-miR-6840-3p, hsa-miR-6843-3p, hsa-miR-6847-3p, hsa-miR-6848-3p, hsa-miR-6849-3p, hsa-miR-6851-5p, hsa-miR-6858-3p, hsa-miR-6859-5p, hsa-miR-6861-3p, hsa-miR-6864-3p, hsa-miR-6868-3p, hsa-miR-6876-5p, hsa-miR-6877-3p, hsa-miR-6877-5p, hsa-miR-6881-3p, hsa-miR-6882-3p, hsa-miR-6884-5p,
hsa-miR-6887-3p, hsa-miR-6890-3p, hsa-miR-6893-5p, hsa-miR-7-5p, hsa-miR-7111-3p, hsa-miR-7151-5p, hsa-miR-7156-3p, hsa-miR-7156-5p, hsa-miR-7157-5p, hsa-miR-7158-3p, hsa-miR-7159-3p, hsa-miR-7160-3p, hsa-miR-7160-5p, hsa-miR-7162-3p, hsa-miR-7162-5p, hsa-miR-744-5p, hsa-miR-759, hsa-miR-764, hsa-miR-7845-5p, hsa-miR-7847-3p, hsa-miR-7849-3p, hsa-miR-7853-5p, hsa-miR-7856-5p, hsa-miR-7975, hsa-miR-7977,
hsa-miR-8054, hsa-miR-8065, hsa-miR-8071, hsa-miR-8083, hsa-miR-8087, hsa-miR-8485, hsa-miR-873-5p, hsa-miR-874-3p, hsa-miR-876-3p, hsa-miR-877-3p, hsa-miR-889-3p, hsa-miR-9-5p, hsa-miR-920, hsa-miR-92a-3p, hsa-miR-92b-3p, hsa-miR-93-5p, hsa-miR-936, hsa-miR-939-5p, hsa-miR-940, hsa-miR-942-5p, hsa-miR-95-5p, hsa-miR-96-3p
